Gene set: disease of mental health
Species: Homo sapiens
Database: Harmonizome dataset DISEASES Experimental Gene-Disease Association Evidence Scores
Description: A disease that involves a psychological or behavioral pattern generally associated with subjective distress or disability that occurs in an individual, and which are not a part of normal development or culture. (Human Disease Ontology, DOID_150)
Set type: disease
Association: gene-disease associations by integrating evidence from experimental studies
Measurement: genetic association by data aggregation from genome-wide association and other genetic association studies

Genes (983):
RPL6, ALDH2, CHRNA3, HECTD4, TF, HFE, IREB2, CCDC63, PSMA4, TRAC, MS4A5, CHRNA5, ADAMTS7, SRPRB, OAS3, TRIM26, BCAM, HYKK, CHRNB4, TRIM65, HMGA2, TRANK1, POM121L2, APOC1, CYP2A6,
NKAPL, TSPAN18, TMEM106B, AHR, CYP1A1, BCL3, TRIM47, H2BC13, MS4A4A, SYK, FRMD4A, GAB2, LSM1, NOTCH4, MTHFD1L, CR1, PPM1M, KCNJ6, PPP1R3C, EPHA1, CLU, MORF4, GOLGA2P1, CYP2B6, TMTC2,
PICALM, UQCC5, PPP1R37, NT5C2, CYP19A1, SORL1, CEACAM16, PGM1, CD33, NRGN, ABCA7, NCAN, PBRM1, GLIS3, C1QTNF7, ANO2, NRCAM, NUCLEOLIN, PDE1C, HHAT, PALB2, CD2AP, KIF16B, RBM26, ARL4AP1,
SRRM4, EGLN2, PTPRO, HLA-B, MPC2, MREG, GPC6, MOBP, H2AC12, FAT3, PECR, CHRNB3, PCSK6, BDNF, FBLN1, MYO10, INTS7, DGKH, CNNM2, HLA-DQA2, SERINC2, ZNF292, CABP5, BCHE, ELSPBP1,
COL27A1, AUTS2, PCNX2, SCARA3, NEK4, MACROD2, UST, ZSWIM6, EDAR, RAB3B, PAX5, AMPD3, PKP1, FAM110C, ROBO1, FMO3, CTSO, GRM3, SDCCAG8, CHKB, BZW1, AK8, MUSTN1, ITIH4, MARK1,
MMP16, HLA-DQA1, PISD, EHF, PRR14L, RXRA, COL1A2, KCNC2, AKR1C4, CACNA1C, CNTN4, ASTN2, APOC4, MCTP1, KMO, SLC26A9, GRIN2B, LINC00619, PIK3C2A, OPN3, NECTIN2, HTR1E, UPP2, ITGA11, ITGAE,
RASL11A, EMC1, RDH14, DENND1B, CCDC39, IRS1, CEACAM21, GNL3, WDFY4, ITIH1, ZNF804A, RAB4B, EFNA5, GLT8D1, SYT17, SLAMF1, SDK2, PCDH11X, NFKB1, CELF2, BBX, TNN, TOP6BL, BRD1, WDR41,
VRK2, F13A1, POU5F1B, TSHZ1, FGF12, ST6GALNAC3, NKAIN2, TAS2R1, GRIK3, CYP1A2, SLC8A1, USP44, MAP3K7, SELP, ZNF365, ANK3, EXOC1, MDGA2, ADCYAP1R1, C15orf32, SNX19, AS3MT, PCED1B, SOX21, CALCOCO1,
DMD, LINC02903, TAF1C, PPP1R3B, WDR1, SPMIP3, KCTD15, DTWD2, BARHL2, CLPTM1, ANKS1B, NRDC, FOXD2, SEC24C, ZNF678, PHF8, CCR3, C1orf53, ENOX1, PARD3B, RPP21, HUNK, DTWD1, PTBP2, DPYD,
SACM1L, DRD2, DCHS2, DEPDC5, GPR137B, PTK2B, HLA-A, UNC5C, LINGO2, CMAS, SHB, VSNL1, CADPS2, TMEM74, CHST8, RBBP6, CDH4, CACNG5, PPCDC, CLDN11, CC2D2B, BOK, ANKFN1, CPLX3, RFC3,
KLHL23, NEBL, PRUNE2, MIR99AHG, FEZ1, LCA5, NALCN, LAMP3, IL1A, ANKRD27, ALCAM, EMP2, LMO1, NWD2, EDIL3, PTHLH, HTR2A, ATP8A2, BTRC, CLEC16A, ATP2C2, LUZP2, ADGRL3, POMGNT2, DIPK1A,
MBNL2, GLYATL3, SPOCK2, NCALD, SGCD, UGDH, PIWIL4, WFDC2, FGF10, RFPL3, CMKLR1, SNX29, CSMD2, CDC25B, SEM1, RSPO2, PDE10A, MUC21, ATP6V1C1, TSPAN7, RGMB, PRIMA1, LYZL4, ADAMTS6, TTLL7,
G2E3, BAZ1B, RNF144B, ATP8B4, CACNB3, SPTLC3, HOMER1, MGAT4A, RHCE, CCDC134, BIRC3, RBM19, ATXN7L1, EPC2, EIF2B5, TCF4, TLE4, RHOXF1, GNAI3, ADAMTS19, SLCO6A1, GRM5, PCLO, GRM7, ARRDC4,
PKNOX2, MS4A6A, DMTF1, CHODL, SAA2, GMPR, MMP12, IRAG1, CGNL1, PRKCZ, STXBP6, FLNB, CCDC60, PLEKHG1, FARP1, TMEM132C, MSX1, MAP3K9, OSTM1, ITGA1, LOC646938, SKAP1, AGAP1, IFI44, LRRFIP2,
BIN1, MAN2A2, TOMM40, PGPEP1, ADGRL2, CEP112, ADAM19, APOE, DAPK1, MPZL1, RARB, WWOX, KCNA3, CTSF, BPI, FERMT3, STT3A, ZFP90, SLC44A5, JARID2, CALN1, PTGS2, GALNT17, TUSC3, LGALS2,
ZNF385D, LMAN2L, HNRNPC, DAB2, MTMR3, LMOD3, RELN, HIVEP1, LPL, CAV3, ZNF608, PRM1, NDFIP2, CDH18, SCAMP1, GPM6A, MYO18B, ADCY8, ZNF804B, MPP7, CLC, CXorf66, RFX2, ZNF706, CNTN5,
EPC1, NCR2, PLAA, FXR1, DNAH11, ARHGAP22, SHC4, HACE1, PVALB, TMEM108, CDC42EP3, MAGI1, PALM2AKAP2, TTC39B, DPY19L3, ZBP1, CUX1, PLXNA4, CLDN1, ITIH3, PRKAG2, SLCO4C1, TPTE, PDK1, BAGE2,
ZNF221, TLL2, MTAP, ZNF326, MTA3, AGBL3, AGBL1, SLC4A1AP, PTPN21, PERP, GCNT1, SLITRK1, NFIA, NFIB, TMEM38B, LINC00208, OXTR, DNM1, PDE4D, LIAS, TDRD9, FLG2, KIF6, LAPTM4A, PLEKHG5,
SGO1, SLCO1C1, KCNT2, TNRC6C, IMMP2L, BMPR1B, KAT14, MAP1B, SLC46A3, AEBP2, GRID1, MAD1L1, ATP8B3, KIF18A, RDH10, ORC1, MROH8, ZNF490, YY1, GRIK5, SLFN12L, CWC15, SAYSD1, ITSN2, LRAT,
RERE, PLCB2, RSL24D1, LINC02694, PARD6B, MKLN1, DMXL1, PARD3, NLRC5, PID1, KCNS3, GPR20, TFEB, BMP7, CUBN, CTNNA2, RBMS3, CAB39, CATSPER3, IKZF1, ADH1B, KCNIP4, ATP5MC3, DNM1P46, CXCL12,
RFPL4A, NUGGC, IFT88, IL11, CCNL1, FRMD6, RORA, TAFA3, ZNF423, SIX3, TMEM72, CHMP7, NTM, ARID1B, VAT1L, ZDHHC14, LRMDA, ANXA1, TMEM182, PTMAP5, ACSM1, RUFY1, FOXO6, ADAMTS9, NCKAP5,
ABCD1, ADRA2A, CDON, SYT6, SPTLC1, EIF3F, CHCHD2P9, LRFN5, PRSS55, GARNL3, CYLC1, UTP20, MSRA, MAGI2, CRACDL, NTMT1, SLC27A1, PPP2R5C, PDE8A, HS2ST1, SLCO3A1, TLE1, RASIP1, CDKN3, MMP2,
MT1A, HRK, PCDH20, TENT4A, TMX3, PPP2R2B, CAPN7, CPM, PIEZO2, FEZF2, SELPLG, PAQR5, METTL15, ANKRD50, SPRED1, SMARCAD1, ROBO2, NAA30, DRAXIN, COL4A2, MTUS2, EIF6, RMP64, SLC39A1, HTR1F,
UGT1A3, PLCL1, LRRC7, AMPH, PPFIA2, GDA, PTPRG, DMRT1, CPT1C, KIT, FOXP4, PRR23E, NXPH2, FZD10, ATP6V1B2, BRWD1, SH3BGRL, COL8A1, NOL4, GPR65, NEDD1, PPARGC1B, CDC42, FGR, OR6C3,
FANCL, KCND2, SLC39A10, GPC1, ATOH7, MMP24, LINC00588, UNC5B, FAF1, NAV2, MACO1, CNIH4, CFAP45, GRIK1, TRPT1, ZNF124, KIAA1549L, CNOT10, ARID5A, NRSN1, ITPRIPL2, CSNK1G3, MEIS2, ANKS1A, PUM3,
TENM4, KCNU1, IL16, NELL1, CLCN4, HSD17B12, LRIG3, CCNH, HAS3, PRRC2A, CAMK1D, COG2, TSN, SLITRK3, PAWR, DCLK3, CFAP43, PHACTR2, OPA3, VPS13B, PRSS3, STIP1, KLHL8, STK24, SYNE1,
ADAMTS20, KCNH5, STX2, DACH1, MUC7, IRF2BP2, UQCRFS1, ADAMTS14, MXRA5, ASB3, TRAF3, DOK5, LNX2, GALM, CREB5, PAK2, SGIP1, NPAS3, CDH2, TUT4, ANKRD7, CLYBL, USP12, PDS5B, LINC00596,
SLC2A9, LINC00587, EPB41L2, ITGB1, PROX2, UCHL5, C3orf70, E2F7, RASGRP4, POU3F4, ROR1, ISX, SUPT3H, TMEM63C, KCNJ3, CAND1, RNF6, TNFRSF21, RPS26P6, HLA-DRB1, ENTREP1, ARHGAP31, PTN, TYRP1, DEPDC1,
MYOF, SH2D3C, NT5DC3, KCNMB2, DLC1, SAMTOR, DENND4B, BMAL1, ZNF28, LINC02869, CTTNBP2, ZNF320, MTNR1B, PKD2, ATXN1, ZNF366, DHX35, DMRT2, PCDH1, SMIM21, CCNG1, DIAPH3, PDZD8, MAST4, TRPC5,
FANCA, ZNF253, F13B, COL23A1, SVEP1, AKAP6, FAM174A, SLC9A9, MAGI3, LRRC1, RPN2, CCND2, CAPN10, COL13A1, PACRG, PCNX1, TOX2, LINC00595, GADD45G, RPL10AP3, CDH22, THSD7A, FBXO11, TNIK, ERCC4,
MFAP3, TOGARAM2, ATXN7L2, SHISA9, CAMK2G, S100A6, SP4, GABRG2, MFHAS1, RBFOX1, GRM8, FOXP1, CNTNAP5, FAM3C, PAX2, GFI1B, CLVS1, CABLES1, SGCG, POLR3B, GMDS, OLFM3, NTNG1, RERGL, PCDH15,
MS4A4E, ERC2, GCLC, BICDL1, POLN, CAAP1, PHEX, SLC6A1, GNAS, LINC02907, ARNT2, PCDH7, ARRDC3, SIAE, OR3A2, SMOX, RPL9, MGST3, PABPC1, PPM1K, MED12L, CDH13, ZNF805, SEM1P1, SYT1,
NMUR2, ACTN1, SYT4, FMR1NB, BRINP3, SLC17A2, GLRX3, ARSB, SPINDOC, SUMF1, SH3RF1, ABLIM1, HMGB1, THOC1, GRIK4, MYRFL, SPRY2, CIART, SLC7A2, C10orf126, HIP1, SOD3, MAOA, EMSY, PRMT6,
ELAVL2, RAN, ERAP1, NXPH1, MAP7, STAG2, NOAZFP, LY86, ZNF285, MRPL14, RIT1, VCAN, KIF26B, HABP2, CAMKK1, ME2, BCL11A, GFRA2, SLTM, PIH2, CCDC69, TRIQK, SUCNR1, NEDD4L, SULF2,
SGPP2, TMTC1, PKD1L3, DAB1, SYNJ2, GARRE1, EREG, ENTREP2, PITPNC1, DCC, ELOVL6, KIAA0087, PROX1, SLC10A2, SCAF11, ETV3, SETBP1, MARCKS, TMPRSS9, SETD7, PBX3, TSHZ2, CMTM8, PKHD1, MICU3,
KLHL29, NALF1, CRYGC, MYT1L, NBAS, CHST11, TCF7L1, BASP1, WDR7, PDZD7, DLEU1, NME9, SEC11C, RIPOR2, COMMD10, CDH8, WSCD2, WT1-AS, SUCLG1, CDH9, ADAMTS2, FSTL4, P2RY2, KRTDAP, SEMA6D,
NOS1, LINC01559, CNTNAP4, CACNA1I, YLPM1, DIP2C, ESR1, NAV1, GADL1, TRA2B, SEMA3A, ZMIZ1, HYCC1, GATAD2B, PTPRN2, STK11, SASH1, TRAM1L1, FMN1, FHIT, REEP5, ZNF544, ARAP1, PHLPP2, LRRIQ3,
HDGFL1, CC2D2A, NCAM1, QSOX1, SLC28A1, DISC1, SCAND3, VGLL4, NAPRT, LPCAT3, ALDH4A1, MMS22L, ST6GAL2, CNTNAP2, ZBTB16, NLGN1, ANXA13, OLIG2, SPMIP7, CTSH, DPP10, WHRN, ZDBF2, UTS2B, ZMAT4,
SLC45A4, ESRRG, CDH6, USP25, LRP2, SLC26A4, CD276, TLR1, RGL1, HAS2, ABCA1, RXRG, POFUT4, EXOC5, PITRM1, FAT4, NGF, NGFR, CNTN1, CTNNA3, CNR1, RAD51AP2, ZFYVE28, DDX21, KLHL1,
PCBP3, KCNS1, MAL2, TPK1, EBF2, CHL1, ACOD1, PLAU
